# cfa-miR-8817

Organism: Canis lupus familiaris
Source: miRDB v6.0
Method: targets predicted by MirTarget, scored from 50 to 100; a score above 80 is most likely real

Predicted targets, score 80 to 90 (47):
- WNT9B (Wnt family member 9B)
- DARS1 (aspartyl-tRNA synthetase 1)
- ECT2 (epithelial cell transforming 2)
- EXOC5 (exocyst complex component 5)
- ALDH1A3 (aldehyde dehydrogenase 1 family member A3)
- DIRAS2 (DIRAS family GTPase 2)
- ITGBL1 (integrin subunit beta like 1)
- KCNMA1 (potassium calcium-activated channel subfamily M alpha 1)
- HRH1 (histamine receptor H1)
- LOC100686828 (keratin-associated protein 21-1-like)
- BLOC1S5 (biogenesis of lysosomal organelles complex 1 subunit 5)
- MEF2C (myocyte enhancer factor 2C)
- RSAD2 (radical S-adenosyl methionine domain containing 2)
- CBR4 (carbonyl reductase 4)
- ABHD17B (abhydrolase domain containing 17B, depalmitoylase)
- AMOT (angiomotin)
- POLR1F (RNA polymerase I subunit F)
- THNSL1 (threonine synthase like 1)
- MAP4K5 (mitogen-activated protein kinase kinase kinase kinase 5)
- UNC5C (unc-5 netrin receptor C)
- HSPA2 (heat shock protein family A (Hsp70) member 2)
- ZNF829 (zinc finger protein 829)
- TTC1 (tetratricopeptide repeat domain 1)
- DMD (dystrophin)
- METTL6 (methyltransferase 6, tRNA N3-cytidine)
- FYCO1 (FYVE and coiled-coil domain autophagy adaptor 1)
- E2F3 (E2F transcription factor 3)
- ALCAM (activated leukocyte cell adhesion molecule)
- IL33R (interleukin 33 receptor)
- CD226 (CD226 molecule)
- C32H4orf54 (chromosome 32 C4orf54 homolog)
- STX12 (syntaxin 12)
- FSD1L (fibronectin type III and SPRY domain containing 1 like)
- NCOA1 (nuclear receptor coactivator 1)
- PUS7L (pseudouridine synthase 7 like)
- H2AZ1 (H2A.Z variant histone 1)
- SPRED1 (sprouty related EVH1 domain containing 1)
- CMPK1 (cytidine/uridine monophosphate kinase 1)
- DCLRE1C (DNA cross-link repair 1C)
- YOD1 (YOD1 deubiquitinase)
- DGKH (diacylglycerol kinase eta)
- ADA2 (adenosine deaminase 2)
- ST6GALNAC5 (ST6 N-acetylgalactosaminide alpha-2,6-sialyltransferase 5)
- TSEN15 (tRNA splicing endonuclease subunit 15)
- CYSLTR1 (cysteinyl leukotriene receptor 1)
- SGCD (sarcoglycan delta)
- BANF2 (BANF family member 2)

Predicted targets, score 90 to 100 (27):
GALNT13 SLAIN2 RAB9B SYT10 C17H2orf68 NCBP1 ZFAND4 PLEKHA1 NAA30 DCLK1 UTP20 MCCC1 BMX SLC13A1 MRTFB BRWD3 RNF180 VEPH1 GMPR2 SOX4 SYT16 SPHKAP PHF6 CHMP4B DNAJC6
DPM1 MYOZ2

Transcript models since retired from RefSeq, score 80 or more (123):
XM_003434944 XM_003435590 XM_003435650 XM_005615330 XM_005615333 XM_005615393 XM_005615394 XM_005615399 XM_005617118 XM_005617432 XM_005617434 XM_005617811 XM_005618124 XM_005625995 XM_005627034 XM_005627035 XM_005627037 XM_005627039 XM_005627803 XM_005628565 XM_005628770 XM_005628839 XM_005628841 XM_005628842 XM_005630200
XM_005630409 XM_005630410 XM_005630411 XM_005631190 XM_005632156 XM_005632634 XM_005633933 XM_005633934 XM_005634757 XM_005639810 XM_005640066 XM_005640796 XM_005641029 XM_005641030 XM_005641032 XM_005641037 XM_005641038 XM_005641134 XM_005641135 XM_005641136 XM_005641499 XM_005641705 XM_005641706 XM_005641707 XM_005641708
XM_014106251 XM_014106317 XM_014106318 XM_014106319 XM_014106321 XM_014106518 XM_014106738 XM_014106741 XM_014108688 XM_014108758 XM_014108759 XM_014109528 XM_014110418 XM_014110471 XM_014110473 XM_014110474 XM_014110475 XM_014110476 XM_014110477 XM_014110482 XM_014110860 XM_014111342 XM_014111343 XM_014111344 XM_014111346
XM_014111347 XM_014111349 XM_014111710 XM_014111945 XM_014113089 XM_014113707 XM_014113758 XM_014114431 XM_014114464 XM_014114609 XM_014114610 XM_014114611 XM_014114907 XM_014115886 XM_014115955 XM_014116420 XM_014116421 XM_014116422 XM_014117898 XM_014118027 XM_014118028 XM_014118140 XM_014119231 XM_014119443 XM_014119796
XM_014120132 XM_014120343 XM_014120450 XM_014120451 XM_014120452 XM_014120453 XM_014120455 XM_014120456 XM_014121103 XM_014121679 XM_014122253 XM_014122481 XM_532587 XM_532891 XM_535608 XM_536310 XM_544038 XM_547338 XM_549199 XM_844277 XM_845560 XM_846278 XM_846412
